# Spindle cell hemangioma

Organism: Homo sapiens
Source: DisGeNET, all sources
Class: Neoplastic Process

Score below 0.1, mostly text-mined (68):
TPO, TSHR, AMH, IDH1, NOS3, STAT3, TNF, AGRP, ALB, ANXA5, CASP1, CD34, CHRNA7, CRP, CTLA4, EMX2, GRN, HIF1A, HLA-A, HNRNPA2B1, IDH2, IFNG, IL1A, IL1B, IL2,
IL10, IL17A, JAK1, MAP1B, MT-CO1, MT-CO2, MT-ND4, NUCB2, PECAM1, POMC, POR, PPARG, PRKAA1, PRKAA2, PRKAB1, PRL, PTGS1, PTGS2, RBP4, RELA, SHBG, SHH, SIX3, SYT1, TP53,
XBP1, XBP1P1, ZFP36, PDE8B, SELENBP1, ARTN, TXNRD2, DUOX2, FOXP3, IL17D, CCHCR1, MYDGF, GORASP1, WNK1, NLRP3, IL27, MIR146A, MTCO2P12

UMLS: C1304508
